LINC02484
Homo sapiens, Enrichr library lncHUB lncRNA Co-Expression

Set type: genes whose expression correlates most with the named gene across public RNA-seq samples
Resource: https://amp.pharm.mssm.edu/lnchub/

Genes (100):
APOC4 CYP2C9 ABCC6 CYP8B1 SLC30A10 UGT2B10 CA5A SERPINA4 PLA2G12B IGFBP1 MTTP CPN2 SMLR1 NAGS SLC2A2 CFHR2 SLC27A5 PLG CCL16 MAT1A SERPIND1 ABCB4 PECR IL27 PROC
RGN RBP4 AHSG CYP4F2 GLYCTK GCKR ASGR1 APOM PON1 CPB2 TFR2 APOH A1CF CYP3A43 APOA5 CYP2E1 AQP9 HJV SLCO1B1 ABCG5 F13B SLC17A2 UGT1A1 AMBP F12
UGT1A3 ANGPTL3 CDO1 ADH6 HLF PIPOX OTC SERPINC1 ADH4 SLC25A13 AGMO GC F2 AOX1 AKR1C4 F7 ALDH1L1 APOB ADH1A SERPINA10 ITIH1 PON3 ABCG8 ALB C8A
STRC UPB1 NADK2 UGT1A4 FMO5 PAH ABCC2 DCXR FMO3 NR1I3 DEPDC7 LECT2 TTPA AADAC ITIH4 NUGGC F11 HAO1 AKR1C8 ABCA6 RTP3 MLXIPL HSD11B1 PAQR9 ADH1B
